# otopalatodigital syndrome type 1

Organism: Drosophila melanogaster
Source: Alliance of Genome Resources disease annotations
Evidence codes: IEA electronic annotation

An otopalatodigital syndrome spectrum disorder characterized by cleft palate, mild skeletal anomalies including digital anomalies, and conductive deafness caused by ossicular anomalies that has material basis in heterozygous or hemizygous mutation in exon 3, 4, or 5 of the FLNA gene on chromosome Xq28.

Associated genes (1):
- cher (cheerio): implicated via orthology, IEA based on FLNA (Hsa)

Identifier: DOID:0111783
Synonyms: OPD1; OPD I SYNDROME; OPD syndrome 1; Opd Syndrome, Type 1; oto-palato-digital syndrome, type 1; oto-palato-digital syndrome, type I
Parent terms: is a X-linked dominant disease; is a otopalatodigital syndrome spectrum disorder
